morphogenesis of an epithelial sheet
Danio rerio, Gene Ontology annotations

The process in which the anatomical structures of an epithelial sheet are generated and organized. An epithelial sheet is a flat surface consisting of closely packed epithelial cells.

Identifier: GO:0002011
Parent terms: is a morphogenesis of an epithelium
Child terms with annotated genes: pericardium morphogenesis (1); closure of optic fissure (17); epiboly (49)
Aspect: biological process
Evidence codes: IBA biological aspect of ancestor; IMP mutant phenotype

Genes annotated directly (1):
- pals1a (protein associated with LIN7 1, MAGUK p55 family member a): acts upstream of or within, IMP PMID:18058913 | involved in, IBA

Further genes annotated to more specific terms (67):
adamts16, afap1l2, aplnra, arhgap24, arhgef7b, bcl2l10, cdh1, cdh13, cdh26.1, cdh28, cdh30, cdh31, chuk, cyth1a, cyth1b, cyth3a, cyth4a, diaph2, dsc2l, dsg2.1, dsg2.2, dsg2l, eomesa, epcam, ezrb,
fat1a, fgf8a, foxc1a, g6pd, gab1, grhl1, grhl3, kcnb1, lmx1bb, mab21l2, map9, megf8, nid2a, npc1, pcdh18a, pfn1, phactr4a, phactr4b, pitx2, popdc1, pou5f3, ptch2, rhoaa, rhoab, rhoac,
rhocb, rnf111, satb2, sdc3, sdc4, sfrp1a, si:ch211-247j9.1, si:dkey-30c15.12, slc39a10, sox19b, syne2b, tbx5a, tfec, tln1, vax1, vax2, vgll4a
